Gene set: GABA receptor activity
Species: Homo sapiens
Database: Harmonizome dataset GO Molecular Function Annotations 2023
Description: Combining with gamma-aminobutyric acid (GABA), and transmitting the signal from one side of the membrane to the other to initiate a change in cell activity. (GABA, 4-aminobutyrate) is an amino acid which acts as a neurotransmitter in some organisms. (Gene Ontology, GO_0016917)
Link: http://amigo.geneontology.org/amigo/term/GO:0016917
Set type: molecular function
Association: gene-molecular function associations from curated gene annotations
Measurement: association by literature curation

Genes (22):
- GABBR1 (gamma-aminobutyric acid type B receptor subunit 1)
- GABBR2 (gamma-aminobutyric acid type B receptor subunit 2)
- GABRA1 (gamma-aminobutyric acid type A receptor subunit alpha1)
- GABRA2 (gamma-aminobutyric acid type A receptor subunit alpha2)
- GABRA3 (gamma-aminobutyric acid type A receptor subunit alpha3)
- GABRA4 (gamma-aminobutyric acid type A receptor subunit alpha4)
- GABRA5 (gamma-aminobutyric acid type A receptor subunit alpha5)
- GABRA6 (gamma-aminobutyric acid type A receptor subunit alpha6)
- GABRB1 (gamma-aminobutyric acid type A receptor subunit beta1)
- GABRB2 (gamma-aminobutyric acid type A receptor subunit beta2)
- GABRB3 (gamma-aminobutyric acid type A receptor subunit beta3)
- GABRD (gamma-aminobutyric acid type A receptor subunit delta)
- GABRE (gamma-aminobutyric acid type A receptor subunit epsilon)
- GABRG1 (gamma-aminobutyric acid type A receptor subunit gamma1)
- GABRG2 (gamma-aminobutyric acid type A receptor subunit gamma2)
- GABRG3 (gamma-aminobutyric acid type A receptor subunit gamma3)
- GABRP (gamma-aminobutyric acid type A receptor subunit pi)
- GABRQ (gamma-aminobutyric acid type A receptor subunit theta)
- GABRR1 (gamma-aminobutyric acid type A receptor subunit rho1)
- GABRR2 (gamma-aminobutyric acid type A receptor subunit rho2)
- GABRR3 (gamma-aminobutyric acid type A receptor subunit rho3)
- GPR156 (G protein-coupled receptor 156)
